Organism: Caenorhabditis elegans
Source: WormEnrichr library Coexpression Predicted GO Biological Process 2018
Set type: genes predicted for the term from their co-expression with genes already linked to it

Genes (44):
cdk-1, patr-1, hsr-9, kle-2, cdl-1, isw-1, act-2, efl-1, tba-1, ani-1, pcn-1, dscc-1, mei-1, cyk-4, jmjd-2, icp-1, plk-1, lin-54, hel-1, scc-1, wapl-1, rfc-3, mcm-7, fzy-1, hcp-6,
dpff-1, wdr-5.1, ctf-4, mes-4, ulp-2, ergo-1, zen-4, lin-53, sup-17, cyb-1, lag-1, pig-1, mcm-4, lex-1, sur-2, mcm-10, nasp-2, pbrm-1, mrg-1

Gene list: regulation of mitotic cell cycle (GO:0007346)
